Gene list: Joint Laxity
Species: Homo sapiens
Database: Harmonizome dataset DisGeNET Gene-Phenotype Associations
Description: Lack of stability of a joint. (Human Phenotype Ontology, HP_0001388)
Link: https://www.disgenet.org/browser/0/1/0/C0086437
Set type: phenotype
Association: gene-phenotype associations curated from genetic association studies
Measurement: genetic association by data aggregation from genome-wide association and other genetic association studies

Genes (222):
ACAN, ACTA1, ADAMTS2, ADNP, AGA, AGRN, ALDH18A1, ALG14, ALG2, AMMECR1, ANTXR1, ARF1, ARFGEF2, ARID1B, ATN1, ATP6V0A2, ATP6V1B2, ATP6V1E1, ATP7A, ATP7B, B3GALT6, B3GAT3, B3GLCT, B4GALT7, BAZ1B,
BCL11A, BGN, BPTF, BRAF, C1R, C1S, CANT1, CBL, CCDC47, CDC45, CDK13, CFL2, CHAMP1, CHAT, CHST14, CHST3, CLIP2, COL12A1, COL13A1, COL1A1, COL1A2, COL5A1, COL5A2, COL6A1, COL6A2,
COL6A3, COLEC11, COMP, CREB3L1, CREBBP, CUL4B, CUL7, CYFIP2, DCHS1, DCPS, DDRGK1, DDX3X, DHX30, DNAJC21, DNMT3A, DPAGT1, DPYD, EED, EFEMP2, EFNB1, ELN, EP300, ERMARD, EXOC6B, FARSB,
FAT4, FBLN5, FBN1, FBXL3, FKBP10, FKBP14, FLNA, FLNB, FMR1, GALNS, GAN, GATA1, GATAD2B, GFPT1, GLB1, GMPPB, GNE, GRIA3, GTF2I, GTF2IRD1, GTPBP2, HACD1, HEPHL1, HERC1, HNRNPH2,
IARS1, IFT122, IFT43, IGHMBP2, IL1RAPL1, IRF2BPL, ITGA7, KANSL1, KCNH1, KCNJ2, KDM1A, KDM6A, KDM6B, KIF22, KMT2D, LIMK1, LRP5, LTBP4, MAMLD1, MAN1B1, MAP1B, MAP3K20, MAP3K7, MED12, MED13L,
MLXIPL, MRE11, MTM1, MYL2, MYO9A, NCOR1, NEDD4L, NGLY1, NONO, NOTCH2, NOTCH3, NPR2, NSD1, NSDHL, OCRL, ORC1, ORC4, OTX2, P3H1, PAX2, PHF6, PHIP, PIGP, PIGS, PIK3CA,
PIK3R1, PLAGL1, PLOD1, PMM2, POGZ, POLR3A, PORCN, PPP1CB, PPP2R1A, PRDM5, PTPN11, PUF60, PYCR1, RAB3GAP2, RAC1, RET, RFC2, RIN2, RPS6KA3, RYR1, SEC23A, SELENON, SERPINF1, SET, SIN3A,
SKI, SLC18A3, SLC25A1, SLC2A10, SLC35A2, SLC39A13, SLC5A7, SLC6A8, SLC6A9, SMAD3, SNAP25, SOBP, SON, SPART, SRCAP, STAC3, STAT3, SYT1, SYT2, TAF1, TBL2, TCTN3, TENT5A, TGDS, TGFB3,
TGFBR1, TGFBR2, TLK2, TMEM165, TMTC3, TNXB, TPM2, TPM3, TRIP11, TRIP4, TRPS1, TUBB3, UBR1, USP9X, VAMP1, VPS13B, WDR19, WDR35, WNT1, XYLT1, YY1, ZNF469
